# structural constituent of proteasome

Organism: Rattus norvegicus
Source: Gene Ontology annotations
Aspect: molecular function
Evidence codes: IEA electronic annotation; ISO sequence orthology

The action of a molecule that contributes to the structural integrity of the proteasome.

Genes annotated directly (3):
- Psma1 (proteasome 20S subunit alpha 1): enables, IEA; ISO
- Psma4 (proteasome 20S subunit alpha 4): enables, IEA; ISO
- Psmb2 (proteasome 20S subunit beta 2): enables, IEA; ISO

Genes annotated directly: enables, ISO (8):
Psma2, Psma3, Psma5, Psma6, Psma7, Psmb1, Psmb3, Psmb4

Identifier: GO:0140756
Parent terms: is a structural molecule activity
